Organism: Drosophila melanogaster
Source: FlyBase gene groups

Proprotein convertases (PCON) (4):
- amon (amontillado)
- Fur1 (Furin 1)
- Fur2 (Furin 2)
- S1P (Site-1 protease)

Tripeptidyl peptidases (TPP) (1):
TppII

Gene group: S8 serine peptidases (S8P)
Identifier: FBgg0001431
Parent terms: subgroup of Serine peptidases (SPEPT)
Child terms with annotated genes: Proprotein convertases (PCON) (4); Tripeptidyl peptidases (TPP) (1)
